# Germ cell, Testis

Organism: Mus musculus
Source: CellMarker 2.0
Tissue: Testis
Condition: normal

Marker genes (2):
- Ddx4 (DEAD box helicase 4): experiment (PMID 33961790)
- DEAD: experiment (PMID 31729367)

Cell Ontology: CL:0000586
Papers: Sertoli cell-only phenotype and scRNA-seq define PRAMEF12 as a factor essential for spermatogenesis in mice. Nature communications 2019 (PMID 31729367) | A regulatory role for CHD4 in maintenance of the spermatogonial stem cell pool. Stem cell reports 2021 (PMID 33961790)
